# kcna3 (potassium voltage-gated channel subfamily A member 3)

Organism: Homo sapiens
Source: LncTarD

Negatively regulated targets (1):
- YAP1 (Yes1 associated transcriptional regulator): Colorectal cancer, cancer progression(-); PMID 30099342
